glycerol kinase activity
Aspergillus nidulans FGSC A4, Gene Ontology annotations

Catalysis of the reaction: ATP + glycerol = sn-glycerol 3-phosphate + ADP + 2 H+.

Identifier: GO:0004370
Parent terms: is a kinase activity; is a phosphotransferase activity, alcohol group as acceptor
Aspect: molecular function
Evidence codes: IBA biological aspect of ancestor; IEA electronic annotation; IMP mutant phenotype

Genes annotated directly (2):
- ANIA_03916 (glycerol kinase): enables, IBA; IEA
- ANIA_05589 (protein gcnA): enables, IMP PMID:2033381; IBA; IEA
